Organism: Homo sapiens
Source: Harmonizome dataset GO Cellular Component Annotations 2015
Set type: cellular component

Genes (57):
AGL ATXN1 ATXN3 ATXN3L BAG5 CABIN1 CCT8 CDH1 CLU DBF4B EEF2 EID1 GIT1 GPX1 GYS1 HAP1 HDAC6 HSP90AB1 HTT IRF2BP1 LIN28B LRRK2 MECOM MIOX MT3
MVB12A NBN NEFH NEFM NUP153 NUP98 NXF1 PICALM PINK1 POLD1 PRKN PSMC4 PSMC5 RANBP2 RNF32 SEC62 SFMBT2 SKP2 SLFN11 SNCA SNCB SQSTM1 STUB1 SYNE2 TPR
TRIM37 TRIM66 UBD UCMA URB2 WDFY3 XRN2

Gene set: inclusion body
A discrete intracellular part formed of aggregated molecules such as proteins or other biopolymers. (Gene Ontology, GO_0016234)
Link: http://amigo.geneontology.org/amigo/term/GO:0016234
